OARD1
Homo sapiens, miEAA, miRTarBase mature

microRNAs (9):
hsa-miR-24-3p, hsa-miR-129-5p, hsa-miR-4732-5p, hsa-miR-6832-5p, hsa-miR-3674, hsa-miR-1182, hsa-miR-1-3p, hsa-miR-4524a-3p, hsa-miR-4524b-3p
